NRG1-IT1
Homo sapiens, Enrichr library lncHUB lncRNA Co-Expression

Set type: genes whose expression correlates most with the named gene across public RNA-seq samples
Resource: https://amp.pharm.mssm.edu/lnchub/

Genes (100):
STXBP5L, WNT5A, TLK1, CD163L1, TAS2R46, H3C4, NEIL3, DOK6, H4C5, H3C7, H2BC14, OR51M1, SLC7A11, MTNR1B, NSUN3, H4C1, CHML, OR8B8, MTX3, H2BC7, ZNF286A, ASB18, CCN4, CCDC144A, EID3,
H1-4, VPS13B, CD209, H3C12, NPS, ODAD2, OR51B6, TAS2R31, H3C11, F2RL2, SGCZ, OR52B6, OR56B1, LXN, OR8B4, DDHD1, TAS2R43, OR52E5, ZNF280C, F13A1, NRG1, ATXN3L, OR10D3, CYBB, OR52N5,
NAA11, NABP1, ABCA1, LACC1, OR52E4, GCLM, DDI1, HACE1, AFG2A, H2AC12, OR52E6, H2AC4, TEX47, H2AC15, CLDN20, TXNRD1, RDH10, H2AC13, H2AC14, ADAMTS14, H2AC17, H2BC17, TAS2R30, TPTE, H2BC11,
OR52E8, H2BC13, EXO1, TAS2R50, H2AC16, SACS, H3C1, H4C2, TAS2R19, OR52N1, CCDC144NL, CCR3, OR52N2, ELOA3P, GLDN, H2BC15, STAB1, ABCC2, ELOA3BP, ZFHX4, SOST, OR2D3, RICTOR, ACSM4, TNPO1
